# 5-aminovalerate:2-oxoglutarate transaminase activity

Organism: Pseudomonas aeruginosa PAO1
Source: Gene Ontology annotations
Aspect: molecular function
Evidence codes: IDA direct assay; IEA electronic annotation

Catalysis of the reaction: 5-aminopentanoate + 2-oxoglutarate = 5-oxopentanoate + L-glutamate.

Genes annotated directly (1):
- PA0266 (5-aminovalerate aminotransferase DavT): enables, IDA PMID:17388807; IEA

Identifier: GO:0047589
Synonyms: 5-aminovalerate aminotransferase activity; 5-aminovalerate transaminase activity
Parent terms: is a transaminase activity
